Compounds and their targets, DrugCentral
Organism: Mycobacterium tuberculosis

pyrazinamide: Amidase; Nicotinamidase; Nicotinamidase/pyrazinamidase; Pyrazinamidase; Pyrazinamidase/nicotinamidase; Pyrazinamidase/nicotinamidase PncA (pncA; enzyme)
triclosan: Enoyl-[acyl-carrier-protein] reductase [NULLDH] (inhA; pKi 6.7; enzyme)
